Disease: partial lipodystrophy
Species: Drosophila melanogaster
Database: Alliance of Genome Resources disease annotations
Description: A lipodystrophy that is characterized by partial loss of adipose tissue.
Identifier: DOID:0080299
Synonyms: APLD; Barraquer-Simons Syndrome; Lipodystrophy, Cephalothoracic Type; partial lipodystrophy, acquired; progressive partial lipodystrophy
Parent terms: is a lipodystrophy
Child terms with annotated genes: familial partial lipodystrophy (12)
Evidence codes: IEA electronic annotation

Associated genes (2):
- Lam (Lamin): implicated via orthology, IEA based on LMNB2 (Hsa)
- LamC (Lamin C): implicated via orthology, IEA based on LMNB2 (Hsa)

Further genes annotated to more specific terms (10):
Lsd-2 Drep3 ste24a Drep1 Octalpha2R N CG7573 ste24b Hsl ste24c
